Organism: Arabidopsis thaliana
Source: Gene Ontology annotations
Aspect: biological process
Evidence codes: IBA biological aspect of ancestor

Genes annotated directly (1):
- DJ1D (Class I glutamine amidotransferase-like superfamily protein): involved in, IBA

GO term: guanine deglycation
The removal of a sugar or dicarbonyl from a glycated guanine.
Identifier: GO:0106044
Parent terms: is a DNA repair
